# StrRes – Translation iModulon

Organism: Bacillus subtilis 168
Source: iModulonDB, dataset nicolas
Method: independent component analysis of an RNA expression compendium
Expression variance explained: 1.31%

Member genes:
- S49 (new_118452_118590): 5'UTR of rplK
- rplK (BSU_01020): ribosomal protein L11 (BL11) [Translation, ribosomal structure and biogenesis]
- S50 (new_119017_119110): intergenic region
- rplA (BSU_01030): ribosomal protein L1 (BL1) [Translation, ribosomal structure and biogenesis]
- BSU_misc_RNA_3 (BSU__misc_RNA_3)
- rplJ (BSU_01040): ribosomal protein L10 (BL5) [Translation, ribosomal structure and biogenesis]
- rplL (BSU_01050): ribosomal protein L12 (BL9) [Translation, ribosomal structure and biogenesis]
- rplGB (BSU_01090): unknown [Translation, ribosomal structure and biogenesis]
- S53 (new_129589_129701): intergenic region
- rpsL (BSU_01100): ribosomal protein S12 (BS12) [Translation, ribosomal structure and biogenesis]
- fusA (BSU_01120): elongation factor G [Translation, ribosomal structure and biogenesis]
- S54 (new_132763_132881): intergenic region
- S55 (new_135170_135363): 5'UTR of rpsJ
- rpsJ (BSU_01150): ribosomal protein S10 (BS13) [Translation, ribosomal structure and biogenesis]
- rplC (BSU_01160): ribosomal protein L3 (BL3) [Translation, ribosomal structure and biogenesis]
- rplD (BSU_01170): ribosomal protein L4 [Translation, ribosomal structure and biogenesis]
- rplW (BSU_01180): ribosomal protein L23 [Translation, ribosomal structure and biogenesis]
- rplB (BSU_01190): ribosomal protein L2 (BL2) [Translation, ribosomal structure and biogenesis]
- rpsS (BSU_01200): ribosomal protein S19 (BS19) [Translation, ribosomal structure and biogenesis]
- rplV (BSU_01210): ribosomal protein L22 (BL17) [Translation, ribosomal structure and biogenesis]
- rpsC (BSU_01220): ribosomal protein S3 (BS3) [Translation, ribosomal structure and biogenesis]
- rplP (BSU_01230): ribosomal protein L16 [Translation, ribosomal structure and biogenesis]
- rpmC (BSU_01240): ribosomal protein L29 [Translation, ribosomal structure and biogenesis]
- rpsQ (BSU_01250): ribosomal protein S17 (BS16) [Translation, ribosomal structure and biogenesis]
- rplN (BSU_01260): ribosomal protein L14 [Translation, ribosomal structure and biogenesis]
- rplX (BSU_01270): ribosomal protein L24 (BL23) (histone-like protein HPB12) [Translation, ribosomal structure and biogenesis]
- rplE (BSU_01280): ribosomal protein L5 (BL6) [Translation, ribosomal structure and biogenesis]
- rpsN (BSU_01290): ribosomal protein S14 [Translation, ribosomal structure and biogenesis]
- rpsH (BSU_01300): ribosomal protein S8 (BS8) [Translation, ribosomal structure and biogenesis]
- rplF (BSU_01310): ribosomal protein L6 (BL8) [Translation, ribosomal structure and biogenesis]
- rplR (BSU_01320): ribosomal protein L18 [Translation, ribosomal structure and biogenesis]
- rpsE (BSU_01330): ribosomal protein S5 [Translation, ribosomal structure and biogenesis]
- rpmD (BSU_01340): ribosomal protein L30 (BL27) [Translation, ribosomal structure and biogenesis]
- rplO (BSU_01350): ribosomal protein L15 [Translation, ribosomal structure and biogenesis]
- secY (BSU_01360): preprotein translocase subunit [Intracellular trafficking and secretion]
- adk (BSU_01370): adenylate kinase [Nucleotide transport and metabolism]
- map (BSU_01380): methionine aminopeptidase [Amino acid transport and metabolism]
- ybzG (BSU_01389): unknown
- infA (BSU_01390): initiation factor IF-1 [Translation, ribosomal structure and biogenesis]
- rpmJ (BSU_01400): ribosomal protein L36 (ribosomal protein B) [Translation, ribosomal structure and biogenesis]
- rpsM (BSU_01410): ribosomal protein S13 [Translation, ribosomal structure and biogenesis]
- rpsK (BSU_01420): ribosomal protein S11 (BS11) [Translation, ribosomal structure and biogenesis]
- S56 (new_148755_148930): intergenic region
- rpoA (BSU_01430): RNA polymerase alpha subunit [Transcription]
- rplQ (BSU_01440): ribosomal protein L17 (BL15) [Translation, ribosomal structure and biogenesis]
- rplM (BSU_01490): ribosomal protein L13 [Translation, ribosomal structure and biogenesis]
- rplS (BSU_16040): ribosomal protein L19 [Translation, ribosomal structure and biogenesis]
- S586 (new_1717808_1717932): 5'UTR of rpsB
- S1135 (new_3035532_3035729): 5'UTR of rpsD
- ssbA (BSU_40900): single-strand DNA-binding protein [Replication, recombination and repair]
- rpsF (BSU_40910): ribosomal protein S6 (BS9) [Translation, ribosomal structure and biogenesis]
- S1575 (new_4199733_4199799_c): 5'UTR of rpsF

Regulator: [stringent response]  or  [RplJ]
Function: Production of ribosomes, translation initiation factors, ADP formation, protein processing and secretory machinery, DNA replication, RNA polymerase
Category: Lifestyles
Overlap with the known regulon: precision 100%, recall 26%
